Pathway: Urokinase-type plasminogen activator (uPA) and uPAR-mediated signaling
Species: Mus musculus
Database: NCI-Nature Pathway Interaction Database, Enrichment Map gene sets
Note: members projected from human orthologs

Genes (41):
Bcar1, Crk, Ctrc, Ctsg, Dock1, Egfr, Elane, Fga, Fgb, Fgg, Fn1, Fpr1, Fpr2, Fpr3, Gpld1, Hgf, Itga3, Itga5, Itgam, Itgav, Itgb1, Itgb2, Itgb3, Itgb5, Klk4,
Lrp1, Mmp12, Mmp13, Mmp3, Mmp9, Pdgfd, Pdgfrb, Plau, Plaur, Plg, Rac1, Serpine1, Src, Tgfb1, Vldlr, Vtn
